Organism: Homo sapiens
Source: Gene Ontology annotations
Aspect: molecular function
Evidence codes: IEA electronic annotation

Genes annotated directly: enables, IEA (4):
CHDH, DCXR, G6PD, H6PD

Further genes annotated to more specific terms (130):
- IDH1 (isocitrate dehydrogenase (NADP(+)) 1)
- HSD17B7 (hydroxysteroid 17-beta dehydrogenase 7)
- DHRS4L1 (dehydrogenase/reductase 4 like 1 (pseudogene))
- CRYL1 (crystallin lambda 1)
- AKR1A1 (aldo-keto reductase family 1 member A1)
- DHDH (dihydrodiol dehydrogenase)
- FASN (fatty acid synthase)
- HSD17B2 (hydroxysteroid 17-beta dehydrogenase 2)
- DHRS11 (dehydrogenase/reductase 11)
- DHRS7C (dehydrogenase/reductase 7C)
- AKR7L (aldo-keto reductase family 7 like (gene/pseudogene))
- CYP4F2 (cytochrome P450 family 4 subfamily F member 2)
- KCNAB3 (potassium voltage-gated channel subfamily A regulatory beta subunit 3)
- KDSR (3-ketodihydrosphingosine reductase)
- RDH13 (retinol dehydrogenase 13)
- ADHFE1 (alcohol dehydrogenase iron containing 1)
- HSD3B1 (hydroxy-delta-5-steroid dehydrogenase, 3 beta- and steroid delta-isomerase 1)
- AKR7A2 (aldo-keto reductase family 7 member A2)
- SDR42E1 (short chain dehydrogenase/reductase family 42E, member 1)
- HSD3B2 (hydroxy-delta-5-steroid dehydrogenase, 3 beta- and steroid delta-isomerase 2)
- RDH14 (retinol dehydrogenase 14)
- SPR (sepiapterin reductase)
- HSD3B7 (hydroxy-delta-5-steroid dehydrogenase, 3 beta- and steroid delta-isomerase 7)
- HSD11B2 (hydroxysteroid 11-beta dehydrogenase 2)
- GRHPR (glyoxylate and hydroxypyruvate reductase)
- PHGDH (phosphoglycerate dehydrogenase)
- ADH1B (alcohol dehydrogenase 1B (class I), beta polypeptide)
- LDHAL6A (lactate dehydrogenase A like 6A)
- CBR1 (carbonyl reductase 1)
- HSD17B12 (hydroxysteroid 17-beta dehydrogenase 12)
- HADH (hydroxyacyl-CoA dehydrogenase)
- LDHA (lactate dehydrogenase A)
- MIOX (myo-inositol oxygenase)
- HSD17B10 (hydroxysteroid 17-beta dehydrogenase 10)
- LDHD (lactate dehydrogenase D)
- RDH10 (retinol dehydrogenase 10)
- HADHA (hydroxyacyl-CoA dehydrogenase trifunctional multienzyme complex subunit alpha)
- PGD (phosphogluconate dehydrogenase)
- HSD17B8 (hydroxysteroid 17-beta dehydrogenase 8)
- ME2 (malic enzyme 2)
- CYP4F3 (cytochrome P450 family 4 subfamily F member 3)
- BDH2 (3-hydroxybutyrate dehydrogenase 2)
- HSD17B13 (hydroxysteroid 17-beta dehydrogenase 13)
- RDH5 (retinol dehydrogenase 5)
- CYP4A22 (cytochrome P450 family 4 subfamily A member 22)
- KCNAB2 (potassium voltage-gated channel subfamily A regulatory beta subunit 2)
- IDH2 (isocitrate dehydrogenase (NADP(+)) 2)
- MDH1B (malate dehydrogenase 1B)
- HSD17B4 (hydroxysteroid 17-beta dehydrogenase 4)
- ADH5 (alcohol dehydrogenase 5 (class III), chi polypeptide)
- HPGD (15-hydroxyprostaglandin dehydrogenase)
- AKR1E2 (aldo-keto reductase family 1 member E2)
- LDHC (lactate dehydrogenase C)
- AKR1C8 (aldo-keto reductase family 1 member C8)
- HSD17B14 (hydroxysteroid 17-beta dehydrogenase 14)
- GPD2 (glycerol-3-phosphate dehydrogenase 2)
- DHRS7B (dehydrogenase/reductase 7B)
- MDH2 (malate dehydrogenase 2)
- BDH1 (3-hydroxybutyrate dehydrogenase 1)
- AKR1B1 (aldo-keto reductase family 1 member B)
- UEVLD (UEV and lactate/malate dehyrogenase domains)
- HSD17B6 (hydroxysteroid 17-beta dehydrogenase 6)
- LIPF (lipase F, gastric type)
- HAO1 (hydroxyacid oxidase 1)
- ALDH3A2 (aldehyde dehydrogenase 3 family member A2)
- EHHADH (enoyl-CoA hydratase and 3-hydroxyacyl CoA dehydrogenase)
- LDHB (lactate dehydrogenase B)
- CTBP1 (C-terminal binding protein 1)
- D2HGDH (D-2-hydroxyglutarate dehydrogenase)
- NSDHL (NAD(P) dependent 3-beta-hydroxysteroid dehydrogenase NSDHL)
- IMPDH2 (inosine monophosphate dehydrogenase 2)
- SDR42E2 (short chain dehydrogenase/reductase family 42E, member 2)
- DHRS4L2 (dehydrogenase/reductase 4 like 2)
- SORD (sorbitol dehydrogenase)
- AKR1D1 (aldo-keto reductase family 1 member D1)
- DHRS1 (dehydrogenase/reductase 1)
- RDH8 (retinol dehydrogenase 8)
- DHRS7 (dehydrogenase/reductase 7)
- L2HGDH (L-2-hydroxyglutarate dehydrogenase)
- ADH1A (alcohol dehydrogenase 1A (class I), alpha polypeptide)
- CBR3 (carbonyl reductase 3)
- AKR1B10 (aldo-keto reductase family 1 member B10)
- ADH1C (alcohol dehydrogenase 1C (class I), gamma polypeptide)
- AKR1C1 (aldo-keto reductase family 1 member C1)
- IDH3B (isocitrate dehydrogenase (NAD(+)) 3 non-catalytic subunit beta)
- PRXL2B (peroxiredoxin like 2B)
- LDHAL6B (lactate dehydrogenase A like 6B)
- AKR1C2 (aldo-keto reductase family 1 member C2)
- GPD1L (glycerol-3-phosphate dehydrogenase 1 like)
- ADH7 (alcohol dehydrogenase 7 (class IV), mu or sigma polypeptide)
- DHRS4 (dehydrogenase/reductase 4)
- GPD1 (glycerol-3-phosphate dehydrogenase 1)
- DHRS3 (dehydrogenase/reductase 3)
- SDR9C7 (short chain dehydrogenase/reductase family 9C member 7)
- IDH3A (isocitrate dehydrogenase (NAD(+)) 3 catalytic subunit alpha)
- UGDH (UDP-glucose 6-dehydrogenase)
- AKR7A3 (aldo-keto reductase family 7 member A3)
- MDH1 (malate dehydrogenase 1)
- HSD11B1 (hydroxysteroid 11-beta dehydrogenase 1)
- HSD11B1L (hydroxysteroid 11-beta dehydrogenase 1 like)
- DHRSX (dehydrogenase/reductase X-linked)
- ME1 (malic enzyme 1)
- ABCC4 (ATP binding cassette subfamily C member 4 (PEL blood group))
- HADHB (hydroxyacyl-CoA dehydrogenase trifunctional multienzyme complex subunit beta)
- DHRS9 (dehydrogenase/reductase 9)
- HMGCR (3-hydroxy-3-methylglutaryl-CoA reductase)
- RDH16 (retinol dehydrogenase 16)
- HAO2 (hydroxyacid oxidase 2)
- IDH3G (isocitrate dehydrogenase (NAD(+)) 3 non-catalytic subunit gamma)
- SRD5A2 (steroid 5 alpha-reductase 2)
- AKR1C3 (aldo-keto reductase family 1 member C3)
- HSD17B3 (hydroxysteroid 17-beta dehydrogenase 3)
- HIBADH (3-hydroxyisobutyrate dehydrogenase)
- SDR16C5 (short chain dehydrogenase/reductase family 16C member 5)
- ME3 (malic enzyme 3)
- ADH6 (alcohol dehydrogenase 6 (class V))
- PTGR1 (prostaglandin reductase 1)
- AKR1C4 (aldo-keto reductase family 1 member C4)
- CTBP2 (C-terminal binding protein 2)
- DHRS2 (dehydrogenase/reductase 2)
- IMPDH1 (inosine monophosphate dehydrogenase 1)
- RDH12 (retinol dehydrogenase 12)
- RDH11 (retinol dehydrogenase 11)
- HSD17B11 (hydroxysteroid 17-beta dehydrogenase 11)
- CBR4 (carbonyl reductase 4)
- AKR1B15 (aldo-keto reductase family 1 member B15)
- HSD17B1 (hydroxysteroid 17-beta dehydrogenase 1)
- ADH4 (alcohol dehydrogenase 4 (class II), pi polypeptide)
- KCNAB1 (potassium voltage-gated channel subfamily A regulatory beta subunit 1)
- GFUS (GDP-L-fucose synthase)

GO term: oxidoreductase activity, acting on CH-OH group of donors
Catalysis of an oxidation-reduction (redox) reaction in which a CH-OH group act as a hydrogen or electron donor and reduces a hydrogen or electron acceptor.
Identifier: GO:0016614
Parent terms: is a oxidoreductase activity
Child terms with annotated genes: glucose dehydrogenase activity (2); lactate dehydrogenase activity (6); choline dehydrogenase activity (1); malate dehydrogenase activity (8); oxidoreductase activity, acting on the CH-OH group of donors, NAD or NADP as acceptor (125); oxidoreductase activity, acting on the CH-OH group of donors, cytochrome as acceptor (1); oxidoreductase activity, acting on the CH-OH group of donors, oxygen as acceptor (3); oxidoreductase activity, acting on the CH-OH group of donors, quinone or similar compound as acceptor (1); hexitol dehydrogenase activity (1); (2R)-oxo-acid reductase activity (1); ketoreductase activity (1); (S)-2-hydroxyglutarate dehydrogenase activity (2); hydroxyacid-oxoacid transhydrogenase activity (1); (R)-2-hydroxyglutarate dehydrogenase activity (2); leukotriene B4 12-hydroxy dehydrogenase activity (1); 20-hydroxy-leukotriene B4 omega oxidase activity (2)
